S-117
Homo sapiens, Enrichr library DepMap CRISPR GeneDependency CellLines 2023

Set type: genes whose CRISPR knockout reduces the fitness of a cancer cell line
Resource: https://depmap.org/

Genes (251):
TUBG2, SSX5, OR4K1, NAA30, NDUFAF3, IL36G, NOS1AP, JMJD6, HEXIM1, ZDHHC11, CNIH4, CACNA1G, VDAC2, NDUFV1, CRYGD, MATCAP1, GPI, SFTA2, PAX8, RND1, BRD2, ZBTB7A, RELA, KIFC1, TEKT4,
AGAP2, MARCHF9, EPOP, ARID4B, SLF2, DPY30, NDUFA13, PYM1, POTEH, PEX14, FAAP20, PSTK, THRAP3, TACC3, FAM25A, UBE2A, MALL, TIGD3, THAP12, MT1G, WAC, HAPSTR1, MKRN1, SPAG9, TEKT2,
NASP, HNRNPR, UFM1, ZFC3H1, LIN9, RPRD1B, ZRANB2, LARP4, GALP, MED10, PRPF39, TOX4, TAF1D, UTF1, AMY2A, RMND5A, SETD1B, LRP1B, SLC36A1, FADD, MED7, SLC25A38, CSH2, CTDNEP1, RBM27,
CHRNG, PC, RAB11A, SULT1A1, PHC1, LCMT1, MYG1, SAP130, C8orf33, YTHDF2, KPNA2, HCFC1R1, COIL, MIMS1, TRPM4, GJA3, PDCD6IP, RBM10, ZNF593, BCAP31, FERMT2, H2AC25, RSAD1, KRT81, PCBD2,
FSCN2, KRTAP9-6, SUZ12, HCRT, RNF31, NDUFA6, BRMS1, SETD5, CTAGE9, RNF123, KMT5B, KIF18B, ZNF236, DDX19A, JUN, MARVELD3, AQP7, AIFM1, ARRB1, AP3D1, BRAT1, GPX8, SLC29A2, NUP58, NEMF,
FBXL6, BIRC6, SMIM3, CTXN1, SPCS1, CD276, STARD7, LAMTOR1, NUP35, MOG, TSFM, TCERG1, RPP25L, TSEN34, INHBE, CNOT11, LAMTOR4, SURF4, MRPS27, PPP4R3A, MRPL58, KIF22, METTL1, TMEM216, CDK6,
JAZF1, GATAD2A, BTBD7, CIAO2A, EXT1, ZFP41, HOXC4, SETX, RRP36, RHOF, PAQR6, UFL1, TRIM9, CHCHD5, CCS, HSD3B1, LSM14A, UBA5, SLC35D2, RRAGA, C19orf25, MRPS25, FZR1, TIMM8A, KRTAP5-1,
FOSL1, RNH1, DRAP1, PCIF1, KIF2C, FAF2, ATAD2, HNRNPA1, RAB43, RBM33, ATP23, PNISR, AKR1B15, TXNRD1, FBLIM1, UBE2H, SIRT7, ENO1, KLF16, DNAJA1, TOR2A, SCYL1, LYPD3, NAA38, PTMS,
ABHD2, C16orf86, SERINC4, EGLN1, SH3BP5L, NISCH, TSGA10, CCND3, BLTP2, TLN1, ABCD1, KCTD10, FLII, PEX1, KDM8, ZDHHC18, DHX30, UBE2S, LAGE3, PRKAR1A, BRD1, UPK2, KIF20B, SLC25A10, LCE3A,
WDTC1, ICE2, CDC42SE1, ASCC3, PRCC, SIGLEC11, GOLGA6L6, ZC3H13, KCNJ9, MBNL1, UBE2V1, DDN, WDR73, LMNB1, RNF40, ARID2, PABIR1, CUL2, CEPT1, RAD54L2, CHD8, CD2BP2, ADAT3, CAPS, FBXO28,
NDUFA2
